Organism: Homo sapiens
Source: DGIdb

Targets (7):
- CYP1A2 (cytochrome P450 family 1 subfamily A member 2): DTC
- CYP2C9 (cytochrome P450 family 2 subfamily C member 9): DTC
- CYP2D6 (cytochrome P450 family 2 subfamily D member 6 (gene/pseudogene)): DTC
- CYP3A4 (cytochrome P450 family 3 subfamily A member 4): inhibitor; GuideToPharmacology
- MRPL36 (mitochondrial ribosomal protein L36): inhibitor; ChEMBL
- NR1I2 (nuclear receptor subfamily 1 group I member 2): PharmGKB
- RPSA (ribosomal protein SA): inhibitor; ChEMBL

Compound: TROLEANDOMYCIN
